Organism: Homo sapiens
Source: Harmonizome dataset ChEA Transcription Factor Targets (part 2 of 2)
Set type: transcription factor
Association: target gene-transcription factor associations from low-throughput or high-throughput transcription factor functional studies
Measurement: association by data aggregation

Genes, continued:
OXCT1 APPL1 SMC1A STX17 ATXN3L KDM2B PCMTD2 PRDM4 PRKAB1 KIF15 MTERF4 CNDP2 SERPINA5 VPS13A GGT7 ARMCX1 CUL7 PMAIP1 WDR4 NDUFV3 DTD2 MAD2L2 HYKK TMEM80 CHRNA9
ESCO2 MCUR1 FHL3 PMEL TOMM40L CEP57L1 ADPRS FSD2 GPRC5D WLS SEC31A CHRDL1 MAPK11 FUT4 AZI2 FYTTD1 PRH2 FBXO33 SIAH2 POLN TUBGCP4 TIPARP PEX14 CUL5 MMGT1
KATNBL1 VDR S100A11 TMEM165 GPATCH8 MMP11 SGF29 MIF UBE2D2 PIN1 GSTZ1 GNG13 CDK8 KRTAP10-3 OSBPL11 TUFM TKFC CAT BSG PDLIM7 ACSS2 PPP1R27 S1PR3 ZNF140 CEP152
MVP PITPNA RARS2 SRPRA SPATA20 QRICH1 RPRD2 MED11 KNSTRN METTL26 GSTM1 TYMS PRRG2 ZNF83 CBLL2 EPHA4 MPG SLC1A3 LY6G6E ISOC1 ZBED5 SATL1 GTPBP1 VPS26C APBB3
RAD9A MYH10 HERC1 HOXC13 MTF2 SELPLG PDZD4 ZFAND1 TFPI PPP1R16B MCAM CWC15 RPS6KA5 TRIM33 PXT1 CCNDBP1 ADHFE1 ZC3H11A TMX3 FANCM KDM6B TAB1 RNF25 ENTPD5 TMEM126B
SLC30A1 TPX2 MFAP1 RPS15 IGLC2 LHFPL1 DNAJC5 CYB5R3 RPP30 RNF181 NAP1L3 STAG2 RPL7A PLD1 NSF LEMD3 AKR1A1 PWP1 SUCLA2 SNED1 PLEKHA1 CBR1 SHQ1 TAOK2 ID2
LAMP2 MMS19 MYG1 RCCD1 MSC PDHX TDG DEK ZC3H7B NETO2 PIRT NME6 SNX14 KIF5A ZNF613 OIP5 HACD3 RPL18A NENF HAUS1 CARMIL2 ASXL1 INO80C TRIT1 ARHGAP11A
ROBO3 ATP6AP1 LAMP1 TAFAZZIN RPS14 COIL ZC2HC1A ARK2N OR9Q2 PPP2CA LTBP4 HSPE1 AKIP1 ANO8 RPL21 ARL5C CHD8 GALNS TOX3 PRC1 CAMTA1 SUGP2 AQP9 SLC30A7 CHD1L
DENND10 SMAD9 TMSB4X BCLAF3 SLC38A4 PKLR TRIP11 MYL12A HDHD2 BLOC1S6 SLC71A2 OR7G1 RIPK3 ANKRD37 ALG8 MNAT1 EPHX1 TTLL4 CHRM5 CASD1 POLA1 IDE AP2S1 LEFTY2 E2F3
OR8D1 MESP1 NOX5 ACADS ABHD3 NXF4 MAP3K15 ANKRD17 TRIM44 C9orf163 GTF2A1 TMEM258 EMP1 ZFYVE26 BCL2L13 CHST1 OTUD6B TSLIG3B RNMT UBXN4 FSAF1 ZNF567 SKAP1 HSP90AA1 MBOAT2
MSH2 PHF20 NOLC1 SPRED1 MRI1 SERINC1 SELENOW SLC16A2 ADSL EPHA2 SNRPE NECTIN2 WWOX SLC15A4 NME2 TSPAN3 MS4A7 PHLDB1 RFX7 PIP4P1 ADK FTH1 FLRT3 PARP1 SBNO2
STIL PEX2 RHOT2 CXXC5 KLHL26 ZNF667 SLC29A1 GCN1 TP53INP2 SEC24D CHD2 GDF15 CDKL5 SOX3 GLS2 MAGEB4 MIDN EFNA4 TMEM41B ACTG1 SCNM1 ZNF766 POMT2 SLC25A14 OR52D1
FLNB CEP83 FRG1 DAZAP2 SLC48A1 PRMT2 MOSPD3 CDK12 NHS TOPBP1 C21orf58 INTS4 RDH10 DCTN2 MAGEB3 HS3ST3B1 GOLGA8A HEY1 VMA12 MAGOH BEX3 EIF1AY PCYT1B MRPL53 FARS2
RWDD2B FADD PSMC4 FGF4 KRTAP6-3 BTBD6 PRDM5 SPOP NEK1 GNS DPF3 APLP2 NASP SLC11A1 ZNRF3 SARNP KRT31 TLCD5 GNG5 GMNN GJC1 TOM1L1 TUSC1 RCL1 SLC26A8
KANK3 BAX RFX1 NAV3 MID1IP1 LRRC58 TMPRSS3 HPX AQR MED8 DLST IDI1 NWD1 KRTAP4-8 NLGN3 GGN COX8A PRH1 CEP15 TCEAL1 EXT2 UTF1 TBCD WEE1 ADGRE3
PEX10 AFG3L1P ZNF208 WDR77 SELENOO HIPK4 NUP85 TCF20 ACADVL TTLL7 VARS2 SUV39H2 ELK4 EFCAB11 SLC23A2 NCAN SAC3D1 LAMB1 USP9X SPAG1 SLC1A5 RANBP1 FSTL1 TMEM192 CEACAM3
USP31 HMGA1 CDK11B CASKIN2 LRFN4 PRKAR1A DNAJC3 CPT1A THAP4 PDPN ACTN4 THUMPD1 ZNF235 FRS2 TANGO6 GIPR MRPL23 SOD2 CIAO2A EMC3 PBRM1 RNF125 STRN4 APOBEC1 FAM234A
TATDN1 FAM111A ATAD5 DENND3 SMYD5 XKR5 SYVN1 POLR3H RPS6KA1 ALKBH7 NR2C2 OR8H3 HNRNPUL1 SMIM11 EIF2AK2 DDX41 UFL1 HEATR6 WASF1 ERG CYP2A6 MAPK6 H2AC20 RFWD3 CLIC6
IGSF9B TEX101 SIRT3 ZNF704 ATXN2L KRT12 LINC00242 PKM CAMKK2 TAF6 P4HB SLC2A10 TMC3 ALDH2 ANXA4 ORC6 TTPAL PARP2 OOEP HMGN1 NCKIPSD FGF19 RPUSD4 ZSCAN2 TUBB
LTN1 PSMD3 EXOSC6 CTSZ KRT28 ZCCHC8 MICU1 SLC7A5 ZFP42 TM9SF2 OGFOD3 SNX2 ELAC2 ACY1 CDCA4 VCF1 HPS4 SPOPL NAPG ZMYM2 H19 SLC9A5 YAP1 DXO TET2
MKLN1 MUS81 INTS7 PAN2 PAPOLG SNRNP40 YBX1 SEPSECS RPP40 POGLUT3 SWI5 CARMIL1 SYN3 KRTAP11-1 ENKD1 SPCS2 ZFP36L1 NCOA3 COG7 SSBP4 CLK3 SGK1 TPMT TCERG1 SMIM15
LETMD1 IKBKG COMMD3 ZNF345 ALKBH2 PFKFB3 TRMT10A TMEM216 SPATA17 UNK LPAR6 BORA ERICH1 RABGAP1L PTPN1 DDX59 RIC8B RPL37 AMIGO1 VRK1 RNH1 CTC1 CRMP1 TRAPPC2 SART3
COQ10A EIF3E ATP5PF SMPX FREM2 ETV2 EBPL DHX8 CHRNA5 SCAMP3 C2orf42 TAFA2 NDFIP1 KIT DUSP1 MAP6 MATR3 OR52B2 CAND2 STARD6 FOXH1 DNAJC16 DTNBP1 EPM2AIP1 CDH1
BZW2 PSMC6 STK33 CDK9 WDR74 ARHGEF18 IQCC PYM1 NCOA6 ERVFRD-1 ATP5F1B IRS1 NPRL3 PHAX MINDY2 YTHDF2 ERCC6 DNM2 CREBZF ZNF2 THOC6 CCN2 HSPA4 ZCCHC13 WRAP53
H2AC16 DDX23 TARBP2 RNF34 RPL18 NEMP2 GOT1 ACVR2A PARS2 MCM2 MOCOS CHRDL2 TRAPPC3 UBE3D RNF216 PSTK INKA2 MARCHF10 KHSRP CHKA C11orf40 EVL NOL11 MDH2 LGTN
ZNF346 CAMTA2 CFAP298 TMEM69 NONO FBXW8 GTPBP8 CTSL KDSR LIPC DSCR8 PELI1 PRDX2 RBM5 TMEM41A CLYBL CCDC32 EML2 LAS1L AGPAT2 HBEGF JPT1 ZCCHC10 C2CD2 TIGD2
EMC7 ZNF761 NUCB1 H2AC17 TMUB1 EXOSC9 XRCC2 GAB2 LDAF1 PRDM10 UGGT1 DDI2 CTRL PLCB4 PRTG ING4 SNX15 RPL24 HDAC3 ZCCHC3 TCHHL1 RAC1 EIF2S3 FBXO9 SOD1
CDC20B HNRNPH1 GORASP1 MINPP1 SMC6 RSRC2 FBXO7 TSC2 INIP TUT1 PGRMC1 LYRM7 DHX9 COPS3 IGLV4-3 SNRPD2 IL17RD PCGF2 VCP ADAMTS1 PIWIL1 RCN1 DCLRE1A DSCAM ATOSA
RLIG1 CR1L HYI FBXL20 RPL6 DUSP12 ZNF335 SLC38A9 VPS18 MED18 CIAPIN1 TM7SF2 SF3B2 SLAIN1 VTA1 ALG3 UBE2K CXCR4 OSBP2 BRCA2 PDXP UBE2Z PPP1R12B SNAPC5 PDCL
PKD1L3 BAZ2A LASP1 GAREM1 CALCOCO2 MANF TIMP1 ZNF280D FRA10AC1 LINC01547 DNAH17 ACSM2A IL16 MRPL42 EMB ATCAY ADCK5 AKR1E2 YDJC SLC19A1 BAG5 LPCAT1 STMN2 GOLM1 CCDC116
SDAD1 PCLAF CAPN6 DHDDS ZC3HAV1 BST2 STK38 HSPH1 GPR183 USH1C BUD23 YARS1 SAFB2 SLC11A2 MON1B GNB1 XRCC3 SLC30A6 MORF4L2 MACROH2A2 AFF4 CASP3 PPRC1 SCRN3 RIC3
NETO1 PSMB5 PI4K2A FBXO5 ZNF205 CCDC124 TAX1BP1 ITGBL1 DHCR24 LIN9 RAB5B GNL3 SERPINB7 NUTF2 UCK2 OSBPL6 ATP5MC2 TANC2 DSEL HEXIM2 NOP58 TRA2A PLA2G4E H6PD MTHFD1
SPAG9 RPS23 BID TAFA5 TIPRL KAT5 MYCN CEP120 MED19 PLEKHB2 UGP2 OSTC NEFH EIF2S2 TBX3 OR8D2 EPCAM FAM133B NDOR1 NUP35 ECHDC2 LRWD1 MRPS23 SPRYD7 ARL8B
BPTF DNM1L APOL3 UCHL3 BRF2 TMEM242 RNF43 SESN2 UGGT2 SMARCE1 SLC12A4 GGCX ZMYND19 OR51T1 ANKRD27 DHPS AKAP1 RPS3A DNAJC10 CLIC1 PLA2G6 PUS7 UBQLN2 RPA2 RPL11
EXD1 DIAPH1 DPH1 ITCH CHSY1 PSMD6 LHX5 NUP153 MAPK7 VAT1 TRIM37 SLC5A11 GPR107 MRPL11 PRODH CISH IFNAR2 JAML PM20D1 RBM12B ADCY4 CASP2 MED16 ANKRD28 STX11
CCAR1 PTGR2 H2AZ2 ARHGAP28 TRIM8 C2CD4B SYT9 OR4C15 PRP4K OR4D1 ARGLU1 SNAPIN C5orf15 PLP1 NDUFS7 LEFTY1 TMEM47 SF3A2 PPARG PRKAA1 TEP1 RPA3 NR2C1 RABIF SCO1
TNRC6C ZIK1 FRYL HUS1 PCOLCE GALC SLC35B4 EMC8 STARD5 TK2 TUBB4B CDKL2 ZNF101 ZNF384 KRIT1 LLGL2 NDUFB7 MND1 GFM1 NTF4 OTUD5 ZC3H13 TMEM219 BANP GVINP1
YIPF6 SPTLC3 TIMMDC1 IER3 LSR GNAS PSMD7 NODAL SETMAR DCTPP1 UQCRC2 CAMKMT SGSH AIFM1 NOP10 H2AC6 H1-1 KHDC3L INTS11 GRIN2B DLGAP5 MARCKSL1 PPP1R13L MNT GLUD1
RAB8A ACBD4 GPR19 TM2D3 SLC25A38 CHM RHBDD3 MRPL12 MEG3 CCT3 TSN ACAD10 ATP5F1E PI4KA RPS7 MRPS24 SLC1A4 KMT5B C11orf68 LGALS14 OSBP POLR2F MCM7 ACTR1B ADM2
SIRT2 OR51F1 OR4B1 FBXO38 COA7 ATOX1 PRMT8 QTRT1 UCP2 EIF3H AKAP8L OR2AG2 CAPNS2 HNRNPC TMEM100 UTP18 ME3 SECISBP2 DAZAP1 OR10A5 CCL4L2 LDHB VKORC1 GNA13 KRTAP6-1
MTRF1L ATP5MC3 GPRC5C SLC26A11 ASPH SHPRH ZNF184 JADE2 YY2 MCCC1 ST7 PARD6B MEA1 ALG11 ZSWIM1 EIF4H GCSH PARK7 HPS6 SEC22C ATP5MG PCDH8 GPANK1 PLEKHM3 SLC45A3
PFDN1 ANKFN1 OR11G2 KRTAP9-3 RSBN1 CYB5D2 ETHE1 TMEM131L TK1 DPP8 RUVBL2 SPG7 RBM18 FBLN1 MB21D2 INA PMS1 CACNB3 TFDP1 RNF8 ARL16 ZKSCAN3 UEVLD MAT2A AGA
MCTS1 CASC3 PPME1 EYA3 MICAL3 EXOSC2 PSAT1 MRPL22 PRKAG1 FHL1 TMEM14C CXorf38 RAN ARC NFIA CHIC1 RBM25 RFT1 STAT2 NRGN TSC1 DNAH2 H2BC13 DDIT4 OR5M1
NECAP1 MTMR14 BCORL1 ACVRL1 TSSK4 RIMS1 RNF2 DOLK BPNT1 SDR39U1 IER2 ADGRG2 NKRF LIPT1 RASAL2 HUS1B ACER3 CLNS1A CCDC91 CYB5R1 LAPTM4B CENPM TOM1 ISL2 KBTBD4
KSR2 EIF1 EXOC3L1 RALGAPA2 RRP8 ZCCHC14 HACE1 POLR3F ACBD6 GABRA3 STYXL2 FHIP1B KLF16 HNRNPLL LLPH PRPS2 PSMD13 FNBP1L ZNF28 ID3 XPA ATP6V1G1 PIP5K1B MRPL33 DDX6
ACP2 TEX19 NAPB C11orf91 S100A10 H4C16 PI4K2B CACYBP CPLANE2 HORMAD2 IFITM1 TIMCC APBB1 RGS9 SEC24A EXOSC3 ENG BRPF1 SHMT1 NPTX2 GPC3 CNKSR3 ZMYM6 MRPL46 OR8S1
PPP1R7 PATJ ENDOG SNX18 KCTD18 SPNS1 SMAD4 MAN2C1 ZNF7 SLC25A12 METAP1 CTNNB1 MRPS28 SEPTIN3 TYW3 COL18A1 PPIG COX19 LRIG2 COX5A ATE1 TRIP10 DDOST BTG1 CDC27
HARS1 MYL6B ROBO1 LFNG KRT38 DIMT1 MAP2K7 CD81 LGR4 GABBR1 ZNF274 PNO1 QSOX2 RAD9B UBE2L3 CRY2 MRPL1 NHLRC1 KCNAB3 DNAJB12 ATP6V1B2 PIAS1 ENOX2 RDX ALKBH5
KCNK5 SMOX MRPL28 UMPS PKN2 NDUFA10 CIAO2B IGFLR1 SUSD6 SIN3B ERLIN2 YME1L1 IGF1 FLAD1 TAGLN3 PNP DENND1A SF3A3 ANKFY1 SSR1 FPR3 UROD LMAN1L BORCS5 CYB5R2
PAQR3 CREBBP RRAS2 SNRPC MPIG6B STARD13 RETSAT ERCC5 ARHGAP21 PDIA3 LEMD1 GTF2E1 SPATA32 RIOX1 ZFR ABTB2 LRP1 TBC1D31 MFGE8 TUBB2A GLT8D1 TMEM97 PEX16 IRF6 ABTB1
MIGA2 ZNF473 CD9 PECR PTBP1 NUDCD3 KIF13B OMA1 RPS17 RPS20 NAT14 SDF4 RSPH14 TPP2 MPV17 CACNB1 APBA2 KIAA1143 LRP2 GK5 PTMA COX7A2 OSBPL10 DFFB TPGS1
RBM38 GTF2E2 COBLL1 EPB41L1 CENPA CLN6 CDIPT ABCC1 NDUFA8 FNDC11 NAA16 FAM222A NDRG1 SP1 RAB23 PRAMEF12 FBXO31 FDX2 RAB9A SYNJ2BP RBM45 TFAM SRP9 PSMG2 NARS2
TPM3 MTHFD1L TPD52L2 GLIPR2 EZR PRRG3 FOXO3 L1TD1 KRTCAP3 CHST5 COX7B TMBIM1 MAGEH1 NDUFA3 SLX4IP APRT SKA2 SLC25A32 WNK1 KLK13 LHX2 MRPS12 COX6C ATP6V0D1 CCSER2
TGM2 ATPAF1 CSNK1G1 CRK PSD4 F8 SLF2 DNAJC9 TOE1 TRIM39 WWP2 FUT9 UBAP1 FANCI ARHGAP20 KRTAP4-4 KATNA1 MMP1 AZIN1 LSM12 UBAP2L CDC37 CYC1 ACO2 LAPTM4A
GEN1 NUDT8 GBX2 SET WDR38 VPS53 CAPN3 XXYLT1 MRPL13 ZNF420 SCN8A HSPA5 TSFM PSMA1 APOOL PSMD12 H1-6 SLC38A12 DNAJC17 SLC31A1 AMZ2 KLHL4 IFFO1 EEF1AKMT1 YEATS4
PRRC2C PLIN2 GLMP SMC2 GON7 NAA25 POR PRMT3 WASF2 TTC12 ANK1 FBF1 STOML2 IMP3 LETM2 STEAP3 TRIM54 OR7A17 ZNF423 SMPD3 CELF1 MYBL2 SIK2 TIPIN INTS3
MAN2A1 DNASE2 BUD31 OGDHL FAM114A2 SFRP2 DPPA2 DMTF1 DLG2 CDCA7 TGS1 KRTAP13-1 BCDIN3D OR2AG1 TMEM102 ZNF623 SLC6A14 ZBTB48 LPO CPSF1 CFL2 TRIM52 HCN4 GLRX2 ALDOC
MANSC1 MRPS14 CS H4C5 PAX1 AP1G1 MSRB2 STT3B ALDH6A1 HNRNPA2B1 OAT AOC2 EME1 NOL4L CNNM3 PRR12 ADAM20 PIPOX RWDD3 EFNA1 ARFIP2 MARS1 ATIC DDX42 MPHOSPH9
SPIDR DCAF11 TMEM101 HERPUD1 OR51B5 TRPM7 P3H3 ASXL3 TEDC2 PTK2B KRCC1 FASTK BCL2L1 PRUNE1 CERS5 TMBIM6 GCA POLR3B CDKN1B IDNK OR52E2 SLC9B1 FNTA H2AX CFAP20
TXNL4B MAGEE2 ZNF518B PAPOLA FBXO27 PPP2R3C ZNF224 C15orf32 MRNIP TRIM3 CCDC85A OR51F2 ZCCHC7 EXT1 LRCH4 KIF23 DIABLO NDN GNB5 GANC ZNF787 MRPL55 FCSK ZNF768 ARL6IP6
KATNAL1 MYC EIF3G ZNF106 CD47 MSH5 FAM156A BIRC8 HSD17B14 ZNF521 ZNF653 STOML1 OR4C6 TBC1D25 FOXR2 MSH6 SIGIRR DCUN1D2 RFC3 MRPL48 LRP6 FTO MTA2 NXT2 PIK3R1
SUPT4H1 KRTAP1-3 APLF CPNE1 SCARF1 SFPQ F11R KLHL12 SCARB1 ACRBP HOXC9 RNF121 CMTM2 BOC TNPO2 CCL4 ZNF513 HNRNPF OGDH MTR RBM15 MICOS13 TMOD3 MGST1 PPP1R1B
SLC41A2 DCTD NHEJ1 STXBP6 LOXL3 FBXO15 C11orf65 NOP16 ADGRV1 TGDS GOT2 AURKA ARL14EP SLC25A33 IL18 TGM5 FOXRED1 LMAN2L GINS2 FAR2 ZNF394 RPS3 ADAM23 ANGEL1 NLRP2
ASS1 MRPL47 WSB1 BMERB1 MCM5 DHDH SLC18A1 CNOT9 GAN PTCD3 RNF6 BAG6 GLRA3 POLD3 WNT2B GUSB LEPROT TBX20 ZSWIM4 PDE12 AKAP11 SLC17A9 GPR135 HM13 OR4X2
MTVR2 OGFOD2 ENOSF1 SERTAD2 LMNA ZMYND8 WSB2 LACRT TAF8 CAPRIN2 NRXN3 MTCP1 TTC14 SCAI ABCA7 CDAN1 PBDC1 RMI2 TXLNB TMEM231 HNRNPDL GPAA1 SLBP RNASEH2B INE1
BBS2 NUPR2 XK PRPF8 RSBN1L NUFIP1 HTR3A C1GALT1C1 SYTL4 PGM2 CHMP5 ZNF638 CALHM5 EXPH5 NDUFV1 LY6E MAPK3 INHBB SNRPN PRDX3 KRTAP10-12 CPSF3 FZD8 TASP1 SSBP1
SGO1 SLC68A1 GLB1 PIGQ CAPZA2 PHC1 OTUD7B SBNO1 NSUN4 B3GALT6 LGALS4 MGA PITX2 PADI6 UBC TMEM94 PLCZ1 LINC00313 FANCG ZNF317 AKAP13 ZNF175 TFAP2A SLC25A51 SNAPC3
MTX2 PDE8A SERP1 CCPG1 GALNT11 DNAAF5 WDR20 TRMT10C ICOSLG PLP2 CXCR5 GPT2 PON3 CORO1C PCDH19 GAPVD1 CEBPB RPS27A MRPL10 BLM TMEM33 ILF3 DHX30 TP53BP1 DCAKD
B4GALT6 LIN28A ZIC3 VPS26A HOXB2 CHEK1 SMC4 TRPM1 GLYATL1 AMMECR1 CEP55 GDPD5 CCDC12 TM9SF1 UBL3 DHX15 UBE2C OXGR1 IQCK CTBP2 BPIFB4 FOXA1 ETFB BTBD3 SHMT2
APAF1 POGLUT1 SRD5A3 MOSPD1 NANP UHRF1 RPS6KB1 SLC30A2 PDCD6 PRPF19 MED14 TIAM1 PIGW MAP2K6 MOB2 PPP2R5E NEK8 CTH ERP44 SDCBP2 SLX4 LUC7L ADRA1D SF3B3 IFI30
MIER1 SNAI3 ADSS2 NXPE1 NUP155 OR4C3 WDR13 DPP7 LCMT1 GPHB5 TMEM106C C1orf74 CCNA2 TTI1 TXNDC16 ANAPC7 RTN1 ADIPOR2 RBM3 LINC00469 TRIM59 KIFBP GPR39 AP2A1 FNDC3B
PPP1R2C ZNF551 KIRREL2 WARS1 SMARCD2 ZNF574 IGFBP7 ASCL1 H1-10 SLC38A5 FAM76B TRA2B KLC1 ANXA2 METTL2A CHST14 ZFHX3 ENO1 RND1 AURKB KANSL2 ZNF444 RGS12 TSKU UROS
GAS1 DERA ZNF324 LMBRD2 SERINC2 ARHGEF26 CFAP126 YWHAE CEP72 GLDN DCX CTSD OR5A1 DDX17 KLF9 ZNF24 TOP1 BCLAF1 USP40 MPPE1 TRAPPC6B COX14 ARHGDIA TRIAP1 APOD
THOC1 RNF135 LANCL2 PDE1B MRPL41 GTF3C6 OR8A1 PTMAP7 RPL26 IL1RAPL1 LRFN5 NDUFA2 FAM168A PDGFA DBT DYNC1LI2 ALPK2 HNRNPM DVL3 RBCK1 NBR1 ERAS RDH11 TESMIN CDH26
RTN3 CCND1 UBA5 TCEA3 HEBP2 SPTLC1 PELO NPPB ACOT4 PPARA PNRC1 KLHL24 VPS13C DPYS CYP4F3 CHAC2 KCNA1 TINF2 BET1L CLU UBE4A TRAPPC5 ADI1 PHF12 CD59
MYOCD ACYP2 MIPEP MRPS31 CSGALNACT2 UBE2E1 GALT MAFF IAH1 YEATS2 ARSG LGI4 ATG4C RRM1 METTL27 GARS1 GOLGA3 FOXN2 RTTN CEACAM5 HEPHL1 MOB3B ENAH NTHL1 ECT2
FOXP3 TUBA1A NARS1 NUDT21 CKAP4 TNFRSF19 HIPK3 SLC25A5 DPAGT1 SLC25A40 MEX3C TSG101 ZNHIT3 ORC3 ANGPTL5 SPAG7 GPN2 CARHSP1 ESYT1 MRPS6 DMXL2 BCAS3 GAGE8 LARS2 CHST12
ZNF76 FAM117B CCNB2 LENG8 ALCAM MBIP GRAP2 DUSP2 RBM4B XRCC6 CALHM6 RNF10 RLIM PCF11 POLR1E AAAS NABP1 CCL17 CKLF TADA2A TMEM123 IMMP2L SLC22A17 PTPRS PTCH1
GATA1 TOR1A H1-4 PIGP MCTP2 CMTM3 ZNF706 MBD2 MYH9 CCM2 MINDY1 NGFR ZNF248 DNAJB6 PDZD11 ADCY1 FAAP24 MROH8 TAF1C MRPL21 KANSL1L MSRB3 SIN3A NIT2 CFDP1
CDR1 TRMT6 GMFG GPATCH11 ALG2 HSP90AB1 MCAT SIRPB1 TC2N RRBP1 TCEAL8 FIGNL1 SSB PHF21B SCAND1 CSE1L STMN1 ZBTB1 NDUFAF1 SFN MED17 DGCR2 MIA LITAF TMPO
FAM53C MUC15 IGF2BP1 NYX MICAL2 HIKESHI PLEKHG2 MRGPRX4 MRM2 PARP12 WDR59 CSF2RA DNAJB1 SNU13 CDC7 ATP2A1 XTBD1 ATF4 SQOR GALR3 AASDHPPT TRO NIBAN2 ZNF20 SYT16
RPS24 GPRASP2 VAMP1 FAM185A TLCD1 LMO3 ZNF112 BCL11B SRRM1 NUSAP1 TYW2 VIM TOPORS ZBTB35 GATAD1 CTDSP2 NKAIN2 SF3A1 NTAN1 PHB2 JOSD1 GSR EMSY ATG2B DNAJC8
ETAA1 C5orf52 SMG8 LRIF1 ATP5F1A FBL DRG1 METRNL STN1 DET1 BAIAP2 RASSF1 UNC119 REV3L MORF4L1 TMEM9B BPNT2 CHURC1 PAK2 DPH6 SKIL TPRG1 DZIP3 DCPS CA5B
OTX2 CCNL2 PAK1IP1 NUDT3 RLN1 KIAA0753 CNTNAP4 RPL31 PNPLA3 GOLM2 OTOP3 NEIL3 DSE ZNF445 POLR1G OR4D11 TAF13 RPL15 ATG12 SLC4A7 TBC1D15 GBA1 FNTB KHDC4 LDB1
MRPS30 PER2 FFAR1 COQ8B PMVK FBXO28 TAF7 AP3B2 L3MBTL2 XPC ABRAXAS1 RPAP2 EDAR H3-3B CBR4 CORO7 TBC1D9B SNIP1 FAM222B L3MBTL1 SPP1 CENPT NAE1 ZNF146 CSTF2T
SPRY4 ARL8A GPATCH1 UBE2A ATG14 NCBP3 LPCAT3 OR8I2 SKIC8 CTNS DNAJA4 RNF17 ELP2 TEX9 CCNQ NXF1 PEG3 PPIF PCSK7 EFL1 AOPEP BIRC3 NR6A1 ABHD4 PRDM1
FGD6 UBE2V1 MRPS18B CLPB ZNF250 TRIB3 CDCA3 BCHE ATXN7L2 KCNQ1DN MTHFS TM7SF3 TMEM39B CDK18 SOCS3 NIBAN3 HCCS SYNJ1 DNAJC24 CLDN8 VWF USP37 NDUFB11 CLDN12 RAVER2
TRMU SSRP1 HPCAL1 OR51I1 LOC646862 C19orf53 TRMT2A SLC7A6OS ZFAND6 SLC4A11 MAU2 PPP2R5A LRP11 EFTUD2 STYX THBS1 ZMAT2 OR4D6 RRP1B COX7C AKT1 DDX20 ZMAT5 MAD2L1BP UBIAD1
TLR7 LNX2 RPF1 SOS1 GSS PLAUR MIER3 RAB19 TOMM34 TRIM67 ZSCAN12 FHOD3 COXFA4 MLH3 ATP5ME BACE1 DDX46 CCNB1IP1 CDIN1 PARN ALG9 G3BP1 SMARCAD1 UBL7 ATP4B
UACA UBR7 TRDMT1 SUMO1 ZNF334 SKP2 PFKFB4 HAS3 PYCR1 FOXO4 GULP1 C18orf15 SAV1 PMM1 HCFC1 EIF3B INTS5 TFCP2L1 XPO1 HP1BP3 AHSA1 KCNA5 ZNF182 ELAVL3 AP5B1
MAP3K12 TBCA NRM EPB41L3 CYB561D1 NIPAL2 TAF15 REXO2 TIGAR CLCN3 ZNF688 TIMP2 NOS1 ZMYM1 SUOX ADRM1 FAF2 CUX1 PERP RPL35 ZDHHC13 PAGR1 DPF2 TUSC2 DDX19A
ZCCHC2 SRI TAF6L VPS41 C4orf36 AKR7A2 CYCS CLASRP KLF1 MYO1B SLC25A22 PLPP3 HSPA9 ALPK3 PCDH17 KBTBD3 GPRASP1 ELOF1 RSL1D1 TARS1 DUSP21 TMEM86A ARHGAP19 KRT2 ZNF18
SNX12 KLF3 ASAP3 RING1 SYAP1 CD180 GATB MRPL34 DDHD2 SUMF1 SF3B5 NUDT5 LDLR DOP1B ZKSCAN1 ZNF438 PARP4 TCL1B SOAT2 APOE IFT52 RFC5 KLHL20 HDAC2 PER1
FBXW7 QPCTL DDC GTF2IRD2 NFRKB C1QTNF5 LINC00052 ARHGAP17 SNHG29 OPA3 NFIX NUDT6 ULK1 GPATCH4 GAS2L1 CBX8 JUP EFR3A TRAPPC13 PJA1 PPP2R3B MYO5A LUZP2 KANSL1 C21orf91
GJB6 DRC8 IGF1R ETFBKMT RPL29 MMACHC CIZ1 SRXN1 ATG101 VPS39 ZNF558 IRAG2 EPC2 CRYAB SYTL2 MTFR2 WIPI1 EEF1E1 TRAP1 LYVE1 VAPA PDE3A NXN GPN3 CLUL1
WDR36 RAVER1 RENBP TUBG1 RNPEP IARS2 NUP54 CRYBA1 USP7 MREG CHAMP1 EEF1A1 PIGA ZNF219 MYO19 TICAM2 UBE2Q2 FKBP11 CTNNAL1 ZYG11B SMDT1 OR4K1 USP30 ASB6 UBE3C
SND1 IBA57 LRRC8D PPP6R3 PDCD10 AKAP8 OPLAH RPE KHNYN ATP6V1D POP4 CFL1 NLE1 PPWD1 CCDC150 SRSF3 LRRC61 NELFB ATG2A PIGF CEP68 GALNT8 PHLDA1 ZNF615 GIT2
UFC1 NUP93 TSR1 RANGAP1 ABCB6 RHPN2 HIVEP1 H2AC8 GLG1 PKNOX2 VRK2 ANKRD46 IWS1 NIFK IL7 MT1B UCKL1 CARM1 WDR18 CERT1 NOCT ANP32E SCML2 CRTAP ZNF790
D2HGDH QTGAL BRF1 TMCC3 STK31 ADCY6 FTSJ3 H4C6 PRCC MED12 JPT2 CCDC134 PLEKHJ1 PIM1 THRAP3 TERF1 PCOLCE2 CAND1 SYCP2 SLC12A7 GLI3 PSMC3IP PRNP RORA CD38
LRTOMT UNC79 MED6 PAM16 RMDN3 PNKP FAM117A CST11 HOXB6 HECTD1 ST6GALNAC2 AHDC1 FBXO22 CHCHD3 SEC62 SNUPN SMARCA4 TRMT1 VAMP7 DDX51 BTAF1 TMEM62 SLC35F2 C1orf174 REST
FAM120B PRR4 ALDH16A1 PC CCDC88C CFAP74 HNRNPD ACTR8 ZNF519 IFIH1 EAPP VCPIP1 PIR FANCB ATF7IP TSC22D1 WDR44 GFPT2 WDR26 TRUB2 KIF18A WFDC6 OXLD1 PLXDC1 MATN2
ZNF717 DMAP1 NTRK3 MAP2K1 DPP4 GALM SON NECAB2 E2F5 ARRDC2 PDCD2L TTC5 HDAC8 DYNLL2 PITPNC1 CSNK2A3 EXOC1 DPPA4 HDDC3 AIP DNAJC18 COX17 PARP9 MBP EEF2
NUP133 SKA1 CDK2AP1 SLC38A10 FAU PTCD1 TIMM8B ILKAP PTPA RMDN2 NAB1 CDH13 F2RL1 FOXD3 PCYOX1L KCNK10 AGPAT3 TMEM256 HDAC11 TAF1D LRRC20 SKAP2 NUP98 H2BC27P CEP164
NIPSNAP2 VHL PPID ENSA PCDH11X BRIP1 GGTA1P UBXN1 RPLP0 ATP2B1 TMX2 PTRH2 KRT34 UAP1L1 EBP CYBC1 TXNDC15 DEFB108B PNPLA6 THOC3 SOX12 ZC3HAV1L RPL30 HNRNPH3 ARPC4
MCEE NCEH1 MAZ NAPA TRAPPC12 NUAK2 LENG9 SLC43A2 RHEBL1 CHD4 C2CD5 MRPL44 B3GNT7 GCDH OR7A10 RAB38 TBL3 TAF1 CNPY2 ZNHIT6 CYSLTR1 LURAP1L ESS2 DHRS7B ZNF75D
DYNLT2B ACAA2 ZBTB21 SAMD8 SLC12A6 VSIG4 XRN2 WWTR1 UQCRC1 CDK5RAP1 GCH1 ATP5F1C LGALSL FKBP4 HMBS PELP1 RPS25 ATG10 TRNP1 TYK2 PLK1 ORC1 SRM SPATA13 CCDC125
CCSAP PUS3 TMEM9 PLAA PRPSAP2 SCAMP4 GPCPD1 TRUB1 CYP46A1 RAD23B GDPD2 RPS18 ALDH3A2 DDX55 TEDC1 BCL2 NT5DC3 KAT7 ZNF687 SDHAF2 TMEM230 GMPPB HIF3A POLR1D VPS4B
NOPCHAP1 PFKL SIX4 THAP12 TRAPPC9 SLC2A13 TAF11 KLHDC1 COLGALT1 KLF5 SPC25 NPC2 HSD17B10 LRRCC1 B3GAT1 NAP1L2 SNAP29 OR56A3 ZNF263 CHCHD1 UBE2B CHERP ARHGAP6 GSG1 SCO2
RNF138 HAUS4 MBNL3 SHF MDH1 RPL37A RPL28 FZD5 RP2 GABARAPL3 SAMD14 KLHDC2 ZNF577 NDUFB10 KCNC2 FEN1 CYP2A7 PUS10 TCF3 SURF4 CDC25A TANC1 PNPO TXN2 INSIG1
ZBTB6 ERG28 MAP1S SORBS1 ZNF528 CCNY COG1 NMT1 NPHP4 PTPMT1 MNS1 ERBB3 KIF22 B3GNT5 KIF13A MIS12 ISCA2 NRP2 GLYR1 VAC14 PGLYRP1 DNAJC12 CPSF2 POLR1B ITPK1
HEXA SLC66A2 NR1D1 PGAP6 PLLP GDAP1L1 SLC2A3 UQCR10 DARS1 PHRF1 TMEM17 FASTKD3 ZNF227 ESD MAML2 AKR1B1 UNG PLCXD1 KBTBD2 CDCA5 SRP14 CARS1 OSGEPL1 SLC25A36 SRP68
H3-3A ZSCAN21 CRBN SEC23B VPS25 WNK3 APBB2 PLS1 ZNF770 KRABD4 CEP41 EFS DARS2 L3HYPDH RALY RAB5C ZNF598 TVP23B TTYH2 PGM3 DDX5 CCDC117 VTI1B TICRR GLRX3
PPARGC1B MKRN1 CDC6 DCP1A MLLT6 RRM2B MAGT1 WDR47 ANP32B DPH3 CABLES1 KCNJ15 CSNK1D SH3BP2 SPTB LPIN1 CNOT1 FAM81A TXNDC2 TFAP2C HSPA8 INCA1 NIBAN1 TBC1D17 SUFU
TXLNG YWHAH RUSF1 PAIP2 PTX3 KANK2 GALK1 OR6C2 AATF SDC4 RBX1 BAZ2B AMBRA1 KCNE5 TXNDC17 H3C3 PSMD1 ZNF707 LMNB1 C1orf35 PEX19 COQ3 ZNF799 TEX264 ASPM
AP2A2 PPA2 PPP1R14B DIS3 ZBTB8A HNF1B CEP162 SLC14A2 ATAD3A TNPO1 CMBL KLF11 TMIE LINC02913 SFXN2 STARD3NL BMX EP300 RRN3 NME4 CETN2 SDCBP RIBC1 IPO11 TRIM6
PIGH STAG1 ACLY CD164 SLC35B3 COX5B SLC16A1 MYO18A NUP42 NEDD1 MPV17L RNF166 NEDD4L ATN1 DGKH RAB11FIP1 INTS6L SLC9A1 MPC1 TMEM107 CNOT6 SKP1 PIK3R4 CKB LRRK1
SEC11A DGKE PUF60 PHF5A PRMT6 SELENOI TBK1 TCP10L USP18 NTMT1 NRAS TAPBPL ARNT2 HNRNPAB PIN4 MAK SLC35A2 LRCH3 AFG2A EEF2KMT HEATR1 USPL1 NINL NUP88 AGBL2
ISOC2 UTP15 GRHPR CDCA8 TGIF1 MED10 DSG2 COG4 DRP2 PSMD9 ATF2 SNAPC4 GAS7 FNDC10 ATG16L1 PCTP MID1 PMF1 SLC25A53

Set: E2F1
E2F transcription factor 1. The protein encoded by this gene is a member of the E2F family of transcription factors. The E2F family plays a crucial role in the control of cell cycle and action of tumor suppressor proteins and is also a target of the transforming proteins of small DNA tumor viruses. The E2F proteins contain several evolutionally conserved domains found in most members of the family. These domains include a DNA binding domain, a dimerization domain which determines interaction with the differentiation regulated transcription factor proteins (DP), a transactivation domain enriched in acidic amino acids, and a tumor suppressor protein association domain which is embedded within the transactivation domain. This protein and another 2 members, E2F2 and E2F3, have an additional cyclin binding domain. This protein binds preferentially to retinoblastoma protein pRB in a cell-cycle dependent manner. It can mediate both cell proliferation and p53-dependent/independent apoptosis. [provided by RefSeq, Jul 2008] (NCBI Entrez Gene Database, 1869)
Link: http://www.ncbi.nlm.nih.gov/gene/1869
